# Aspartate And Asparagine Metabolism R-HSA-8963693

Organism: Homo sapiens
Source: Enrichr library Reactome 2022
Set type: genes taking part in a curated pathway
Resource: https://reactome.org/download-data

Genes (11):
- ASNS (asparagine synthetase (glutamine-hydrolyzing))
- ASPA (aspartoacylase)
- ASPG (asparaginase)
- ASPNAT (aspartate N-acetyltransferase)
- FOLH1 (folate hydrolase 1)
- GADL1 (GAD like acidic amino acid decarboxylase 1)
- GOLT1A (golgi transport 1A)
- GOT2 (glutamic-oxaloacetic transaminase 2)
- NAALAD2 (N-acetylated alpha-linked acidic dipeptidase 2)
- SLC25A12 (solute carrier family 25 member 12)
- SLC25A13 (solute carrier family 25 member 13)
